microRNA set: Metabolism of water-soluble vitamins and cofactors
Species: Homo sapiens
Database: miEAA, miRPathDB Reactome mature

microRNAs (3):
hsa-miR-203a-5p, hsa-miR-3064-3p, hsa-miR-4641
